GO term: protein targeting to lysosome
Species: Drosophila melanogaster
Database: Gene Ontology annotations
Description: The process of directing proteins towards the lysosome using signals contained within the protein.
Identifier: GO:0006622
Synonyms: protein-lysosome targeting
Parent terms: is a protein targeting to vacuole; is a lysosomal transport; is a protein localization to lysosome
Aspect: biological process
Evidence codes: IBA biological aspect of ancestor; IGI genetic interaction; IMP mutant phenotype

Genes annotated directly (7):
- Pi3K59F (Phosphatidylinositol 3-kinase 59F): involved in, IMP PMID:29066608
- Uvrag (UV-resistance associated gene): involved in, IMP PMID:29066608
- dor (deep orange): involved in, IMP PMID:10549280
- p (pink): involved in, IMP PMID:9714595
- car (carnation): involved in, IMP PMID:10549280
- Lerp (lysosomal enzyme receptor protein): involved in, IBA
- Su(dx) (Suppressor of deltex): involved in, IGI with ptc PMID:26446620
